Organism: Homo sapiens
Source: miEAA, GO Annotations indirect mature

microRNAs (73):
hsa-miR-203b-5p, hsa-miR-548b-5p, hsa-miR-548as-5p, hsa-miR-4672, hsa-miR-6756-3p, hsa-miR-6780b-3p, hsa-miR-6833-3p, hsa-miR-548i, hsa-miR-92a-3p, hsa-miR-744-3p, hsa-miR-367-3p, hsa-miR-466, hsa-miR-129-5p, hsa-miR-550b-2-5p, hsa-miR-4639-5p, hsa-miR-548c-3p, hsa-miR-548bb-5p, hsa-miR-6845-3p, hsa-miR-548am-5p, hsa-miR-548h-5p, hsa-miR-329-3p, hsa-miR-548ae-5p, hsa-miR-548d-5p, hsa-miR-548av-5p, hsa-miR-888-5p,
hsa-miR-548ab, hsa-miR-603, hsa-miR-4768-5p, hsa-miR-32-5p, hsa-miR-548ap-5p, hsa-miR-4668-3p, hsa-miR-548y, hsa-miR-548au-5p, hsa-miR-8063, hsa-miR-548ay-5p, hsa-miR-362-3p, hsa-miR-548ar-5p, hsa-miR-559, hsa-miR-548k, hsa-miR-548w, hsa-miR-548c-5p, hsa-miR-548a-5p, hsa-miR-6885-3p, hsa-miR-550a-5p, hsa-miR-92b-3p, hsa-miR-4744, hsa-miR-548l, hsa-miR-25-3p, hsa-miR-6873-3p, hsa-miR-562,
hsa-miR-548j-5p, hsa-miR-6718-5p, hsa-miR-8054, hsa-miR-140-5p, hsa-miR-4452, hsa-miR-363-3p, hsa-miR-8485, hsa-miR-3127-3p, hsa-miR-1178-3p, hsa-miR-5571-5p, hsa-miR-3941, hsa-miR-548aq-5p, hsa-miR-4539, hsa-miR-548o-5p, hsa-miR-6832-3p, hsa-miR-4662a-5p, hsa-miR-6782-3p, hsa-miR-548ad-5p, hsa-miR-1271-3p, hsa-miR-4460, hsa-miR-550a-3-5p, hsa-miR-548ak, hsa-miR-4680-5p

microRNA set: regulation of leukocyte adhesion to arterial endothelial cell (GO:1904997)
